Signature: EmbryonicStemCell_Thomas08_113genes
Species: Homo sapiens
Database: GeneSigDB
Description: Supplementary Table 6. Common transcription factors to hNCC and hES3/4; hNCC  tpm with hNCC count in tags per million (SAGE library total count=50500); HES3  tpm with hES3 count in tags per million (SAGE library total count=205353); HES4 tpm with hES4 count in tags per million (SAGE library total count=209232)
Tissue: Embryonic Stem Cell
Study organism: Human
Platform: SAGE
Source paper: PMID 18689800, TableS61

Genes (111):
- AFF1 (ALF transcription elongation factor 1)
- ARNT2 (aryl hydrocarbon receptor nuclear translocator 2)
- ATF3 (activating transcription factor 3)
- ATF4 (activating transcription factor 4)
- ATF7 (activating transcription factor 7)
- ATRX (ATRX chromatin remodeler)
- BRD8 (bromodomain containing 8)
- BTAF1 (B-TFIID TATA-box binding protein associated factor 1)
- BTG2 (BTG anti-proliferation factor 2)
- CEBPB (CCAAT enhancer binding protein beta)
- CNOT7 (CCR4-NOT transcription complex subunit 7)
- CREB1 (cAMP responsive element binding protein 1)
- CREM (cAMP responsive element modulator)
- DRAP1 (DR1 associated protein 1)
- E2F1 (E2F transcription factor 1)
- E2F3 (E2F transcription factor 3)
- E2F4 (E2F transcription factor 4)
- E2F5 (E2F transcription factor 5)
- EGR1 (early growth response 1)
- ELF2 (E74 like ETS transcription factor 2)
- ELK1 (ETS transcription factor ELK1)
- ELK3 (ETS transcription factor ELK3)
- EP300 (EP300 lysine acetyltransferase)
- ERF (ETS2 repressor factor)
- ETS1 (ETS proto-oncogene 1, transcription factor)
- ETS2 (ETS proto-oncogene 2, transcription factor)
- ETV1 (ETS variant transcription factor 1)
- ETV6 (ETS variant transcription factor 6)
- FOXD3 (forkhead box D3)
- FOXK2 (forkhead box K2)
- FOXM1 (forkhead box M1)
- FOXP1 (forkhead box P1)
- FOXP4 (forkhead box P4)
- FUBP1 (far upstream element binding protein 1)
- GABPA (GA binding protein transcription factor subunit alpha)
- GLI2 (GLI family zinc finger 2)
- GLI3 (GLI family zinc finger 3)
- GTF2I (general transcription factor IIi)
- HCFC1 (host cell factor C1)
- HDAC1 (histone deacetylase 1)
- HDAC2 (histone deacetylase 2)
- HES6 (hes family bHLH transcription factor 6)
- HIRA (histone cell cycle regulator)
- HSF1 (heat shock transcription factor 1)
- JUNB (JunB proto-oncogene, AP-1 transcription factor subunit)
- JUND (JunD proto-oncogene, AP-1 transcription factor subunit)
- KLF7 (KLF transcription factor 7)
- LMO4 (LIM domain only 4)
- MBD1 (methyl-CpG binding domain protein 1)
- MEF2A (myocyte enhancer factor 2A)
- MEF2B (myocyte enhancer factor 2B)
- MEF2D (myocyte enhancer factor 2D)
- MEIS2 (Meis homeobox 2)
- MNT (MAX network transcriptional repressor)
- MSX1 (msh homeobox 1)
- MSX2 (msh homeobox 2)
- MTA1 (metastasis associated 1)
- MTF1 (metal regulatory transcription factor 1)
- MYCN (MYCN proto-oncogene, bHLH transcription factor)
- NFAT5 (nuclear factor of activated T cells 5)
- NFKB2 (nuclear factor kappa B subunit 2)
- NFX1 (nuclear transcription factor, X-box binding 1)
- NFYA (nuclear transcription factor Y subunit alpha)
- NFYC (nuclear transcription factor Y subunit gamma)
- NR1D2 (nuclear receptor subfamily 1 group D member 2)
- NR1H2 (nuclear receptor subfamily 1 group H member 2)
- NR6A1 (nuclear receptor subfamily 6 group A member 1)
- PA2G4 (proliferation-associated 2G4)
- PAX3 (paired box 3)
- PAX6 (paired box 6)
- PBX1 (PBX homeobox 1)
- PCGF2 (polycomb group ring finger 2)
- PHF5A (PHD finger protein 5A)
- PITX2 (paired like homeodomain 2)
- PML (PML nuclear body scaffold)
- PRDM2 (PR/SET domain 2)
- PTTG1 (PTTG1 regulator of sister chromatid separation, securin)
- RARA (retinoic acid receptor alpha)
- RXRA (retinoid X receptor alpha)
- RXRB (retinoid X receptor beta)
- SALL1 (spalt like transcription factor 1)
- SALL2 (spalt like transcription factor 2)
- SATB1 (SATB homeobox 1)
- SIX5 (SIX homeobox 5)
- SMAD1 (SMAD family member 1)
- SMAD3 (SMAD family member 3)
- SMAD4 (SMAD family member 4)
- SMAD5 (SMAD family member 5)
- SOX2 (SRY-box transcription factor 2)
- SOX21 (SRY-box transcription factor 21)
- SRF (serum response factor)
- STAT1 (signal transducer and activator of transcription 1)
- STAT2 (signal transducer and activator of transcription 2)
- STAT3 (signal transducer and activator of transcription 3)
- STAT6 (signal transducer and activator of transcription 6)
- TAF11 (TATA-box binding protein associated factor 11)
- TAF6L (TATA-box binding protein associated factor 6 like)
- TAF7 (TATA-box binding protein associated factor 7)
- TBX3 (T-box transcription factor 3)
- TCEA1 (transcription elongation factor A1)
- TCEA2 (transcription elongation factor A2)
- TCF19 (transcription factor 19)
- TCFL5 (transcription factor like 5)
- TEAD1 (TEA domain transcription factor 1)
- TEAD2 (TEA domain transcription factor 2)
- TEAD3 (TEA domain transcription factor 3)
- TEAD4 (TEA domain transcription factor 4)
- TGIF2 (TGFB induced factor homeobox 2)
- VDR (vitamin D receptor)
- XBP1 (X-box binding protein 1)
- ZNF24 (zinc finger protein 24)
